# vascular sprouts

Organism: Danio rerio
Source: ZFIN single-gene phenotypes, by affected structure or process
Aspect: zebrafish anatomy

Portion of vessel wall that extends to form a new vessel.

Genes whose perturbation gives this phenotype (5):
- rspo1 (R-spondin 1): (filopodium absent) rspo1<y135/y135>; y1Tg/y1Tg ZDB-PUB-111027-31
- flt1 (fms related receptor tyrosine kinase 1): (has extra parts of type endothelial tip cell) y1Tg + MO3-flt1 ZDB-PUB-110518-42
- brcc3 (BRCA1/BRCA2-containing complex, subunit 3): (increased amount) zf531Tg + MO2-brcc3 ZDB-PUB-110602-25
- znf408 (zinc finger protein 408): (morphology) y1Tg + MO2-znf408 ZDB-PUB-130708-16; (morphology) y1Tg + MO1-znf408 ZDB-PUB-130708-16
- plxnd1 (plexin D1): (mislocalised) plxnd1<fv109k> ZDB-PUB-020306-5; (disorganized) plxnd1<fv109k> ZDB-PUB-020306-5

Further genes annotated to more specific terms (25):
- flt4 (fms related receptor tyrosine kinase 4)
- tnnt2a (troponin T type 2a (cardiac))
- hif1an (hypoxia inducible factor 1 subunit alpha inhibitor)
- cpt1aa (carnitine palmitoyltransferase 1Aa (liver))
- peak1 (pseudopodium-enriched atypical kinase 1)
- snord118a
- vegfab (vascular endothelial growth factor Ab)
- mcamb (melanoma cell adhesion molecule b)
- vegfc (vascular endothelial growth factor c)
- etsrp (ETS1-related protein)
- notch1b (notch receptor 1b)
- uqcrb (ubiquinol-cytochrome c reductase binding protein)
- mir126a (microRNA 126a)
- klf2a (KLF transcription factor 2a)
- mmp2 (matrix metallopeptidase 2)
- loxl2a (lysyl oxidase like 2a)
- dll4 (delta like canonical Notch ligand 4)
- fars2 (phenylalanyl-tRNA synthetase 2, mitochondrial)
- aplnrb (apelin receptor b)
- mir30a (microRNA 30a)
- rnf213a (ring finger protein 213a)
- fn1a (fibronectin 1a)
- vegfaa (vascular endothelial growth factor Aa)
- itga5 (integrin subunit alpha 5)
- apln (apelin)

Identifier: ZFA:0005559
Parent terms: is a portion of tissue; part of vasculature
Child terms with annotated genes: lymphangiogenic sprout (6); angiogenic sprout (22)
